Organism: Homo sapiens
Source: ChEA3 tissue library, fibroblast
Content: genes co-expressed with the factor in samples of this tissue

Co-expressed genes (300):
FRK SFT2D2 NOPCHAP1 BLOC1S6 FTO KPNA5 TMEM45A MIPOL1 MORC4 KIAA1328 TBC1D8B ADAMTSL3 RPAP2 FAM241A FSIP2 TMEM212 NEDD4 INTU CYSLTR1 MBD5 ASTN2 CFLAR FAM228B ATP9B WDPCP
ODF2L CFAP54 CCDC125 SULT1B1 KMT2C TMEM182 EPC1 AP000769.1 ASB3 MED13L REL ARID1B SMAD2 AGO3 BAZ2B PARP15 ATXN1 DST AKAP13 RP11-153M7.3 ORC4 TRPS1 HERC2P8 TIGD1 HERC2P9
HERC2P5 PCDHA4 KCNB1 KLRD1 LRIG2 CHD2 ACOT11 ATP10B CFAP69 RGPD5 OPHN1 ZC3H6 VMP1 C4orf36 PEAK1 PGM5P2 SOD2 SBF2 FAM221A ZC3H11D KYNU AAK1 RASAL2 GRIK2 HELB
TANC2 GLIPR1L2 RPS6KA5 AKAP6 REV3L ZNF445 TLE4 C15orf40 CBLB NFAT5 WDFY3 EYS NAIP RP11-307A17.2 ZNF264 RNF115 SYNE1 HAPSTR1 HERC1 ZNF280D PDHA1P1 TUBB3P2 MYLK3 VPS13B ASH1L
ZBTB37 CYP3A5 RP5-1000K24.2 STARD8 L2HGDH CCDC122 RSRC2 HLA-DQA1 FEZ2 SMG1P1 RP11-193I22.2 DNM1P51 RRN3P1 PLEKHA5 ZNF793 MAB21L3 MYCBP2 HELZ TCAF2 CEP350 PHC3 RP11-437B10.1 GPATCH2L COL28A1 RP11-397P13.6
ZEB2 GOSR1 CLN5 ATM UTRN FRRS1L PCNX1 RBMS1 XKR9 ZNF562 C2orf81 AC009060.1 AKAP9 SRGAP3 C4BPB SCAND2P GNRHR2 MAML2 TNRC6B MGAT4C RUFY3 AL023806.1 RORA MGA ZNF91
FAM227A PDE4B ZBED6 IKZF3 TET2 KANSL1 REXO1L1P EFHC1 ALPK1 WHAMMP3 LRCH3 ABCC9 METTL21A PPIP5K2 ETF1P2 HTN1 DCLK2 TANC1 SPN INPP4B ANKRD36BP2 FAM204CP ZNF665 GYG2P1 OTUD7B
MED13 UNC80 COBLL1 LCOR INPP5B SMARCA2 ARHGEF9 RP11-9J18.1 PCDHGA8 NAV3 VPS13C FCAR NCMAP UBN2 ST3GAL2 ABCA13 LDHAL6CP SLC16A7 TIAM2 YAF2 ZNF587 RIMS2 KMT2A FBXW7 CBFA2T2
WTIP BIRC6 LRRTM2 PDE4DIP PBX1 ANKRD12 FER AC156455.2 RP11-136F16.2 SLC1A2 N4BP2L2 TUT4 AC004813.1 HOXA10 ARHGAP5 MPV17L ABI2 CRIPTOP6 STARD9 VCPIP1 ODCP PDE6A DSEL HDAC9 CA5A
SMG1P3 HECW1 KAT6B CREBRF SSBP2 SPINK9 AL590235.1 NFKBIZ IRGQ TAOK1 MESTP1 PRDM2 ERVW-1 DOCK10 ZNF621 RASEF TFAP2A SRGAP1 CYB5R4 NKTR KIR3DX1 AL136097.1 SHOX2 PPP1R15B SLC8A1
B4GALNT2 KALRN CHD9 SZT2 HOOK3 SCD5 ZNF471 SECISBP2L CCDC85A DPY19L2P2 RNF150 NBPF9 NOS1 EPB41L4A MKLN1 CEP85L TWIST1 CDC42EP3P1 SRGAP2 RP11-646I6.3 DGKH TRIM52 PIGR CNKSR3 NBPF10
GOLGA4 ELMO1 POU2AF1 BLTP1 ZNF844 NF1 HECW2 APC HIVEP2 ZYG11B CPEB4 ZBTB20 TBX3 GADL1 METTL2B ZNF785 SMG1 DYRK1A SMAD4 TNRC6C PGAM1P5 MYT1L FRYL WEE1 WHAMMP2

Transcription factor: TCF4 (transcription factor 4)
